# Miller-McKusick-Malvaux-Syndrome (3M Syndrome)

Organism: Homo sapiens
Source: DisGeNET, all sources
Class: Disease or Syndrome

Score 0.3 or more (2):
CCDC8, CUL7

Score 0.1 to 0.3 (2):
- OBSL1 (obscurin like cytoskeletal adaptor 1)
- KLC4 (kinesin light chain 4)

Score below 0.1, mostly text-mined (7):
BMP2 IGF1 IGFBP2 IGFBP5 UROD ANKRA2 RFX7

UMLS: C1848862
